Organism: Mus musculus
Source: MSigDB 2026.2.Mm, Mammalian Phenotype Ontology

Members (51):
- Tgfb2 (transforming growth factor, beta 2)
- Acta2 (actin alpha 2, smooth muscle, aorta)
- Mus81 (MUS81 structure-specific endonuclease subunit)
- Poldip2 (polymerase (DNA-directed), delta interacting protein 2)
- Lmna (lamin A)
- Mrtfb (myocardin related transcription factor B)
- Ramp2 (receptor (calcitonin) activity modifying protein 2)
- Tgfbr1 (transforming growth factor, beta receptor I)
- Fbln5 (fibulin 5)
- Eln (elastin)
- Ptgis (prostaglandin I2 (prostacyclin) synthase)
- Apoe (apolipoprotein E)
- Efemp2 (epidermal growth factor-containing fibulin-like extracellular matrix protein 2)
- Smyd3 (SET and MYND domain containing 3)
- Fkbp10 (FK506 binding protein 10)
- Thsd4 (thrombospondin, type I, domain containing 4)
- Gulo (gulonolactone (L-) oxidase)
- Col3a1 (collagen, type III, alpha 1)
- Timp3 (tissue inhibitor of metalloproteinase 3)
- Atp7a (ATPase, copper transporting, alpha polypeptide)
- Tgfbr2 (transforming growth factor, beta receptor II)
- Cybb (cytochrome b-245, beta polypeptide)
- Ddr1 (discoidin domain receptor family, member 1)
- Ltbp4 (latent transforming growth factor beta binding protein 4)
- Hey2 (hairy/enhancer-of-split related with YRPW motif 2)
- S1pr1 (sphingosine-1-phosphate receptor 1)
- Hras (Hras proto-oncogene, GTPase)
- Klf5 (Kruppel-like transcription factor 5)
- Kl (klotho)
- Plod1 (procollagen-lysine, 2-oxoglutarate 5-dioxygenase 1)
- Emilin1 (elastin microfibril interfacer 1)
- Tmbim1 (transmembrane BAX inhibitor motif containing 1)
- Pepd (peptidase D)
- Vav3 (vav guanine nucleotide exchange factor 3)
- Pdgfb (platelet derived growth factor subunit B)
- Klf15 (Kruppel-like transcription factor 15)
- Arhgap18 (Rho GTPase activating protein 18)
- Slc2a10 (solute carrier family 2 (facilitated glucose transporter), member 10)
- Csf2 (colony stimulating factor 2 (granulocyte-macrophage))
- Col1a1 (collagen, type I, alpha 1)
- Abcc9 (ATP-binding cassette, sub-family C member 9)
- Klf2 (Kruppel-like transcription factor 2 (lung))
- Vav2 (vav guanine nucleotide exchange factor 2)
- Acadm (acyl-Coenzyme A dehydrogenase, medium chain)
- Cul3 (cullin 3)
- Tab1 (TGF-beta activated kinase 1/MAP3K7 binding protein 1)
- Lox (lysyl oxidase)
- Idua (iduronidase, alpha-L)
- Mgp (matrix Gla protein)
- Des (desmin)
- Fbn1 (fibrillin 1)

Gene set: MP_ABNORMAL_AORTA_WALL_MORPHOLOGY
any structural anomaly of the part of the aorta that encloses the luminal space
Exact source: MP:0009866
